Organism: Mus musculus (genes given as human orthologs)
Source: Harmonizome dataset MPO Gene-Phenotype Associations
Set type: phenotype
Association: gene-phenotype associations from phenotyping studies of knockout mice
Measurement: association by various assays depending on phenotype

Genes (62):
DRD2, COQ9, PPT1, VEGFA, ABCD1, COL4A1, CANX, CAV1, MFSD8, LTN1, ERCC8, CLCN7, TRIB2, PI4K2A, MGRN1, ATRN, HPRT1, ARSA, CLCN3, CLN6, HFE, FSHR, GBA1, CERS1, AGA,
ACP2, FIG4, FOXJ1, CNTNAP2, NFE2L2, HAX1, HSD17B4, CBS, ALS2, NTRK2, ASPA, HTT, MGAT5B, VAC14, ERCC2, APP, SCYL1, ARSG, DNAI1, PRKAB1, ERCC6, ATP1A3, NDUFS4, EN1, TSPAN2,
NPC1, KCNQ3, GALC, GRN, ABCD2, PLP1, ESR2, CNTF, PSAP, GJC2, DCR, PRNP

Set: increased astrocyte number
increase in the number of the large neuroglial (macroglial) cells in the central nervous system - the largest and most numerous neuroglial cells in the brain and spinal cord (Mammalian Phenotype Ontology, MP_0012065)
Link: http://www.informatics.jax.org/searches/Phat.cgi?id=MP:0012065
